GO term: patched ligand maturation
Species: Mus musculus
Database: Gene Ontology annotations
Description: The posttranslational modification of members of the Hedgehog family of signaling proteins in order for Hedgehog to exert its biological activity. These modifications include cleavage of its signal sequence, autocatalytic protein cleavage and the attachment of sterol groups.
Identifier: GO:0007225
Synonyms: hh protein processing
Parent terms: is a peptide hormone processing
Aspect: biological process
Evidence codes: IDA direct assay; IMP mutant phenotype

Genes annotated directly (1):
- Disp1 (dispatched RND transporter family member 1): acts upstream of or within, IDA PMID:12421714; IMP PMID:12421714
